microRNA set: Slit3
Species: Mus musculus
Database: miEAA, miRTarBase mature

microRNAs (2):
mmu-miR-340-5p, mmu-miR-3065-5p
